# siderophore-iron import into cell

Organism: Candida dubliniensis CD36
Source: Gene Ontology annotations
Aspect: biological process
Evidence codes: IEA electronic annotation

A process in which iron (Fe3+) is solubilized by ferric iron-specific chelators, known as siderophores is imported into the cell by transmembrane transport or endocytosis.

Genes annotated directly (1):
- SIT1 (siderophore transporter): acts upstream of or within, IEA

Identifier: GO:0033214
Synonyms: iron assimilation by chelation and transport
Parent terms: is a import into cell; is a siderophore-dependent iron import pathway; is a iron coordination entity transport
